Organism: Xenopus tropicalis
Source: Alliance of Genome Resources disease annotations
Evidence codes: IEA electronic annotation

Associated genes (1):
- sox9 (SRY-box 9): implicated via orthology, IEA based on SOX9 (Hsa)

Disease: 46,XY sex reversal 10
A 46 XY sex reversal characterized by an XY karyotype, phenotypically female genitalia and failure to develop secondary sexual characteristics at puberty including menstruation that has material basis in heterozygous deletion of a region upstream of the SOX9 gene on chromosome 17q24.
Identifier: DOID:0111775
Synonyms: chromosome 17q24 deletion syndrome; SRXY10
Parent terms: is a autosomal dominant disease; is a chromosomal deletion syndrome; is a 46,XY complete gonadal dysgenesis
